GO term: phenylalanine-tRNA ligase activity
Species: Schizosaccharomyces pombe
Database: Gene Ontology annotations
Description: Catalysis of the reaction: ATP + L-phenylalanine + tRNA(Phe) = AMP + diphosphate + L-phenylalanyl-tRNA(Phe).
Identifier: GO:0004826
Synonyms: phenylalanyl-tRNA synthetase activity
Parent terms: is a aminoacyl-tRNA ligase activity
Aspect: molecular function
Evidence codes: IBA biological aspect of ancestor; IEA electronic annotation

Genes annotated directly (3):
- frs1 (phenylalanine--tRNA (Phe) ligase beta subunit Frs1): contributes to, IBA | enables, IEA
- frs2 (phenylalanine--tRNA (Phe) ligase alpha subunit Frs2): enables, IEA; IBA
- msf1 (phenylalanyl-tRNA synthetase): enables, IEA; IBA
